microRNA set: response to histamine
Species: Homo sapiens
Database: miEAA, miRPathDB GO Biological process mature

microRNAs (1):
- hsa-miR-6731-3p
